Organism: Homo sapiens
Source: GTRD 20.06
Method: at least one ChIP-seq meta-cluster of the factor in the promoter, -1000 to +100 bp from the transcription start site

Bound genes (207):
ABHD17A AC005086.2 AC005393.1 AC025277.1 AC103925.1 AC135050.5 AC135457.1 AC138904.3 AC245187.1 ACACA ACER3 ADA AGMAT AKAP9 AL022334.2 AL078604.2 AL121890.2 AL353626.1 ALDOA ANGEL1 ANGPTL6 AP003171.1 AP1S3 ARPC1A ASS1P5
ATP9B AURKB BBLNP1 BORCS6 C1orf87 C6orf141 CAPN9-AS1 CD160 CDCA7P1 CDK4 CEACAM21 CFAP299 COPS3 CROCCP3 CTNNA2 CWC25 CYP1B1-AS1 DHTKD1 DNAI4 DRC2 DRC4 DUS2 ENSG00000213187 ENSG00000214886 ENSG00000221753
ENSG00000225522 ENSG00000226881 ENSG00000228191 ENSG00000229468 ENSG00000231302 ENSG00000232230 ENSG00000232879 ENSG00000233200 ENSG00000234064 ENSG00000234336 ENSG00000235819 ENSG00000236538 ENSG00000240052 ENSG00000241057 ENSG00000244561 ENSG00000248139 ENSG00000254929 ENSG00000256582 ENSG00000258482 ENSG00000261332 ENSG00000265883 ENSG00000267321 ENSG00000268889 ENSG00000271269 ENSG00000271900
ENSG00000273988 ENSG00000273997 ENSG00000278883 ENSG00000279095 ENSG00000279220 ENSG00000279524 ENSG00000279849 ENSG00000280202 ENSG00000280298 ESPN EVA1C EXOSC2 FABP5P3 FCHO2 FES FMN2 FOXP1-AS1 FRMD7 GALNTL5 GDI2 GIT2 GLG1 GTF2I GXYLT2 HAPLN2
HEBP2 HNRNPMP2 IGSF21 IL16 ILDR1 JHY KAT8 KRT18P45 LINC00581 LINC01235 LINC01485 LINC01641 LIPA LOC100422497 LOC105374235 LOC124900422 LOC124903956 LYN MACC1-OT1 MAP4K5 MB MED21 Metazoa_SRP MIR3162 MIR3529
MIR3611 MIR764 MIX23 MLST8 MORF4L1P5 MTFMT MTND1P14 MTO1 NANOGNB NAPSA NCKAP1L NLE1 NOL6 NPAT NUCB1-AS1 OR1X5P PLA2G15 PLA2G4C POMT2 PPATP1 PPIP5K2 PPP1R42 PTK2B PTPN2 PVT1
QSER1 RB1CC1 RF02164 RFC1 RN7SKP270 RN7SL93P RNA5SP474 RND1 RNU1-101P RNU4-62P RNU6-1003P RNU6-1340P RNU6-166P RNU6-386P RNU6-612P RNU6-847P RNU6-85P RNU6-916P RORA RPL32P27 RPS20P17 RRN3P1 RYR3 SCN3B SDAD1P3
SDC4 SH2B3 SLC22A11 SLC6A1 SLFN12 SNAP25 SOX9-AS1 SPATS2L SPMIP10 SSX7 ST7L STX4 SYCE2 TCEAL8P1 TGFB1 TMEM98 TNFRSF10B TNRC18 TPRXL TRIM15 TRIM55 TRPM6 TTC1 UTP4 VOPP1
VPS39 WNT8A YAP1P1 Y_RNA Z98941.1 ZEB2P1 ZNF675

Factor: ZNF555 (zinc finger protein 555)
